Disease: sigmoid colon cancer
Species: Homo sapiens
Database: Rat Genome Database disease ontology annotations
Identifier: DOID:12192
Synonyms: Ca sigmoid colon; malignant tumor of sigmoid colon
Parent terms: is a colon cancer
Evidence codes: IAGP association of genotype and phenotype

Genes annotated directly (1):
- APC (APC regulator of Wnt signaling pathway): IAGP from ClinVar PMID:25741868
